Gene list: Simple lobule, granular layer
Species: Mus musculus
Database: Enrichr library Allen Brain Atlas
Set type: genes expressed above or below the brain average in a brain structure
Resource: http://www.brain-map.org/

Up-regulated or higher (301):
A2m, Ablim1, Acot2, Acsbg1, Aff1, Agmo, Ahr, Alpk2, Als2, AMELY, Ankrd53, Dao, Appl2, Arap1, Arhgap28, Arhgap31, Arhgap33, Arhgap5, Asph, Astn2, Atn1, Atp2a3, Atp2b3, Atxn7l1, B3galnt2,
B3gnt5, Bcar1, Bhlha9, Btg1, C15ORF27, C15ORF41, C1ORF21, C3ORF58, C9ORF9, Ca4, Cadm3, Calb2, Card6, Casq2, Cbln1, Cbln3, Ccdc125, Cd300a, Cdc42bpa, Cdc42ep4, Cdh15, Cep295nl, Cep72, Cep76, Cercam,
Chd7, Cherp, Chgb, Chml, Chn2, Cnksr3, Cnr1, Col18a1, Commd7, Coro2b, Cpsf4l, Creg1, Cxxc5, Cyth3, Dgkd, Dnajc3, Dnm3, Dpf3, Dpp6, Dusp10, Dusp5, Dvl2, Efhb, Elovl4, En2,
Erc1, Evx2, Exoc3l2, Exph5, Fabp2, Fam107a, Fam107b, Fgf7, Fmod, Foxa2, Foxp4, Frs2, Fzd7, Gabra6, Galnt13, Gdf10, Gfm2, Gipc2, Git2, Gldn, Gng13, Gpr22, Gpr33, Gpr63, Gprc5c,
Grid2, Grin2c, Grm4, H4c16, Hbegf, Heatr5b, Hepacam, Hey2, Hipk2, Hk2, Homer3, Hopx, Hsd11b1, Htr1b, Dap, Icmt, Iglon5, Il16, Impdh1, Ing5, Inpp5b, Itpripl2, Kcnc1, Kcnip1, Kcnk1,
Kcnk10, Kcnn3, Kcnt1, KIAA0247, Kitl, Kndc1, Lcat, Lfng, Lgi4, Lgr4, Lhpp, Lhx1, Lin7a, LOC100507656, Ly6d, Man2a2, Max, Metrn, Mlph, Mmp24, Mmp25, Mmp27, Mpeg1, Mpp3, Mpp7,
Mpzl1, Mtus1, Mybpc3, Naa30, Nat8b-ps, Nbr1, Nek2, Neurod1, Nfe2, Nfia, Nobox, Nr1i2, Ntn1, Nwd1, Odf2, Opn3, Or51b6, Osbp2, Otog, Paqr6, Pax3, Pax6, Pcbp4, Pcdhga2, Pcdhga8,
Pcdhgc3, Pcgf2, Pcp2, Pcsk6, Pde5a, Pelp1, Pepd, Phactr3, Phactr4, Phc2, Pi16, Pim1, Pitpnm1, Piwil4, Pkp3, Pla2g2f, Plekhg6, Plin1, Plxdc1, Pogk, Polr3gl, Pou4f2, Ppp6r2, Prag1, Prdm16,
Prex2, Psd2, Pspc1, Ptch1, Ptpn22, Ptprm, Ptprr, Ptprz1, Pycr1, Rai2, Rasal3, Rbm39, Rdh11, Reln, Rgl3, Rims2, Rnase12, Rnf19b, Rpgrip1, Rprd1b, Rps6ka1, Scarf1, Scnm1, Selenom, Selenon,
Senp8, Six2, Ski, Slc16a11, Slc1a6, Slc20a2, Slc22a15, Slc22a4, Slc24a4, Slc25a18, Slc35c1, Slc35e4, Slc41a3, Slc46a1, Slc4a4, Slc7a8, Slc9a3, Slc9a5, Smarcd2, Smg1, Snai1, Sned1, Snrk, Specc1, Sphk2,
Spry3, Srgap2, St3gal2, St6galnac4, St8sia2, Stap2, Stk17b, Strn3, Svep1, Sybu, Syne1, Syt12, Syvn1, Tatdn3, Tesmin, Tex261, Them4, Timp4, Tjp2, Tmem109, Tmem145, Tmem167, Tmem234, Tmem41a, Tmem45a,
Tmem89, Tmem91, Tnc, Trim3, Triobp, Trpc3, Tspan9, Ttll5, Ttpa, Ubn2, Unk, Vamp7, Vgll2, Vim, Wiz, Wnt3, Zbtb46, Zfp219, Zfp36l1, Zfp583, Zfp687, Zfp846, Zfpm2, Zic1, Zic2,
Zmiz1

Down-regulated or lower (300):
Slc1a1, Mpp1, Tbc1d14, Cacna2d1, Csnk1e, Nme5, Atp6v1a, Anapc2, Rps21, Nxf1, Tro, Ralyl, Rps25, Tfcp2, Caskin2, Swi5, C17ORF80, Rcn2, Blvra, Zcchc12, Fxyd6, Rit2, Bmpr2, Sart3, Carmil3,
Nipal3, Sgsm2, Apc, Ptprn, Dbnl, Pam, Camta1, Mak, Cer1, Lrrc7, Lrrc55, Rps19, Jpt1, Cpne6, Slc22a17, Matk, Cpsf2, Gtpbp4, Gtf3c6, Cspg5, Nrsn1, Pdlim7, Asphd2, Olfm2, Hectd2,
Fam98c, Fads3, Nt5dc1, Tsen34, Rhob, Ube2n, Fbxl2, Castor2, Ddx39a, Rpl27a, Cdh8, Klhdc8a, Bbox1, Ntpcr, Ampd2, Rps28, Ralbp1, Carhsp1, Pip4p1, Ppia, C15ORF57, Stx16, Scoc, Ap2m1, Chrm3,
Arvcf, Galntl6, Tdrd7, Ephb6, Vps11, RPS4Y1, Dnajc24, Ylpm1, Ftsj3, Mapk11, Trerf1, Slc25a11, Pld2, Rtn3, Uqcrc1, Tfpi, Asb7, Scarb2, Smurf1, Enah, Bscl2, Fto, Dynll1, Col16a1, Rdx,
Fscn1, Arpc1a, Arhgdia, Ddhd1, Zfp365, Slit2, Tor1aip1, Rap1gds1, Fdps, Capn7, Rps6, Slc25a12, HMP19, Atp8b2, Gabrg3, Cdk9, Plekhm1, Slc30a9, Sod1, Wdr47, Usp29, Nop56, Cul4b, Fbxo3, Zfp366,
Tceal9, Noc3l, Mycbp2, Zbtb1, Angel2, Cox19, Stard4, Erh, Adck1, Snca, Rpf2, Nsfl1c, Fstl5, Rps6ka4, Sez6l2, Hdac3, Stmn1, Pnma8b, Smyd2, Elp3, Mmachc, Ly6h, Insyn2a, Cstf2, Hap1,
Rpl6, Fam171b, Phf12, Ptp4a3, Pak3, Robo1, Jam3, Vcp, Stxbp6, Pcdh11x, Ipo4, Kif1a, Rps16, Cox7a2l, Ica1l, Sgsm1, Rars1, Actr10, Commd10, Wdr35, Prmt1, Dnajc21, P2ry12, Reep5, Phlpp2,
Tppp, Pnoc, Ankrd46, Rpl15, Mest, Prkar1b, Rps23, Ids, Pgrmc1, Pfn2, Arl6ip1, Tubb2a, Marcksl1, Pex6, Nol3, Sdf4, Ssbp4, Drc3, Rpl23, Gnb2, Bend5, Rabif, Rpl8, Cmas, Dnajc13,
Sft2d2, Necab2, Lta4h, Cyp51, Txndc17, Ppcdc, Actb, Slc6a11, Trex1, Ttc3, Evl, ZNF483, Rgs4, Nxph1, Keap1, Cops6, Lrp3, Rps11, Bhlhb9, Snapc1, Chrna2, Rpl5, Irx3, Rps24, Wdr6,
Tceal6, Slc6a7, Gabra3, Shoc2, Agpat4, L1cam, Cdkn2c, Btrc, Dpysl5, Amotl1, Htr2c, Slitrk3, Chrna7, Thap4, Syngr3, Pcyox1, Fig4, Yars2, Usp11, Oprl1, Nol12, Crtac1, Bbs7, Bex3, Pfdn5,
Gfra1, Vstm2b, Tmem179, Eipr1, Zfp106, Chga, Rgs17, Sntg1, Atg5, Cbx5, Rpl7a, Zdbf2, Uchl1, Trp53bp1, Gan, Rps8, KIAA0895, Chd5, Kctd4, Ehd2, Pld3, Cacna1h, Fsd1, Sik3, Dpysl2,
Nap1l2, Cd200, Tcea2, Acsl1, Eeig1, Atp6v1h, Flot2, Stard3nl, Prkacb, Zwint, Pmepa1, Eml2, Eif3d, Arf5, Sec61a2, Trim63, Rab27b, Gpc1, Rpl37a, Csmd3, Rasgrf2, S100pbp, Txndc5, Resp18, H2az1
